# Absent T lymphocytes

Organism: Homo sapiens
Source: Enrichr library Rare Diseases AutoRIF Gene Lists
Set type: genes associated with a disease
Resource: https://amp.pharm.mssm.edu/geneshot/

Genes (100):
- AHR (aryl hydrocarbon receptor)
- APC (APC regulator of Wnt signaling pathway)
- APCS (amyloid P component, serum)
- BAX (BCL2 associated X, apoptosis regulator)
- BCR (BCR activator of RhoGEF and GTPase)
- C3 (complement C3)
- CA2 (carbonic anhydrase 2)
- CASP3 (caspase 3)
- CASP8 (caspase 8)
- CCL2 (C-C motif chemokine ligand 2)
- CCL3 (C-C motif chemokine ligand 3)
- CCL4 (C-C motif chemokine ligand 4)
- CCL5 (C-C motif chemokine ligand 5)
- CCR1 (C-C motif chemokine receptor 1)
- CCR2 (C-C motif chemokine receptor 2)
- CCR3 (C-C motif chemokine receptor 3)
- CCR4 (C-C motif chemokine receptor 4)
- CCR5 (C-C motif chemokine receptor 5)
- CCR6 (C-C motif chemokine receptor 6)
- CCR7 (C-C motif chemokine receptor 7)
- CD14 (CD14 molecule)
- CD19 (CD19 molecule)
- CD1A (CD1a molecule)
- CD1D (CD1d molecule)
- CD2 (CD2 molecule)
- CD27 (CD27 molecule)
- CD274 (CD274 molecule)
- CD28 (CD28 molecule)
- CD34 (CD34 molecule)
- CD38 (CD38 molecule)
- CD4 (CD4 molecule)
- CD40 (CD40 molecule)
- CD44 (CD44 molecule (IN blood group))
- CD5 (CD5 molecule)
- CD58 (CD58 molecule)
- CD68 (CD68 molecule)
- CD69 (CD69 molecule)
- CD7 (CD7 molecule)
- CD80 (CD80 molecule)
- CD83 (CD83 molecule)
- CD86 (CD86 molecule)
- CFP (complement factor properdin)
- CSF3R (colony stimulating factor 3 receptor)
- CTLA4 (cytotoxic T-lymphocyte associated protein 4)
- CXCL12 (C-X-C motif chemokine ligand 12)
- CXCR3 (C-X-C motif chemokine receptor 3)
- CXCR4 (C-X-C motif chemokine receptor 4)
- CXCR5 (C-X-C motif chemokine receptor 5)
- EPCAM (epithelial cell adhesion molecule)
- FAS (Fas cell surface death receptor)
- FASLG (Fas ligand)
- FOXP3 (forkhead box P3)
- FYN (FYN proto-oncogene, Src family tyrosine kinase)
- GAL (galanin and GMAP prepropeptide)
- GATA3 (GATA binding protein 3)
- GPI (glucose-6-phosphate isomerase)
- GZMB (granzyme B)
- HLA-A (major histocompatibility complex, class I, A)
- HLA-B (major histocompatibility complex, class I, B)
- ICAM1 (intercellular adhesion molecule 1)
- ICOS (inducible T cell costimulator)
- IL10 (interleukin 10)
- IL13 (interleukin 13)
- IL15 (interleukin 15)
- IL17C (interleukin 17C)
- IL18 (interleukin 18)
- IL2 (interleukin 2)
- IL2RG (interleukin 2 receptor subunit gamma)
- IL4 (interleukin 4)
- KIT (KIT proto-oncogene, receptor tyrosine kinase)
- KLRK1 (killer cell lectin like receptor K1)
- LCK (LCK proto-oncogene, Src family tyrosine kinase)
- MAK (male germ cell associated kinase)
- MBP (myelin basic protein)
- MIP (major intrinsic protein of lens fiber)
- MKI67 (marker of proliferation Ki-67)
- MLN (motilin)
- MOG (myelin oligodendrocyte glycoprotein)
- MYD88 (MYD88 innate immune signal transduction adaptor)
- PDC (phosducin)
- PDCD1 (programmed cell death 1)
- RAG1 (recombination activating 1)
- RAG2 (recombination activating 2)
- SH2D1A (SH2 domain containing 1A)
- SRC (SRC proto-oncogene, non-receptor tyrosine kinase)
- STAT1 (signal transducer and activator of transcription 1)
- STAT3 (signal transducer and activator of transcription 3)
- STAT4 (signal transducer and activator of transcription 4)
- STAT6 (signal transducer and activator of transcription 6)
- SYK (spleen associated tyrosine kinase)
- TAT (tyrosine aminotransferase)
- TF (transferrin)
- TG (thyroglobulin)
- TGFB1 (transforming growth factor beta 1)
- TLR4 (toll like receptor 4)
- TLR7 (toll like receptor 7)
- TLR9 (toll like receptor 9)
- TNF (tumor necrosis factor)
- UCHL1 (ubiquitin C-terminal hydrolase L1)
- ZAP70 (zeta chain of T cell receptor associated protein kinase 70)
